LIMS2-related limb-girdle muscular dystrophy ORPHA:466801
Homo sapiens, Enrichr library Orphanet Augmented 2021

Set type: genes associated with a disease
Resource: http://www.orphadata.org/

Genes (101):
ACTA2 ACVRL1 ADAM33 ADAMTS10 ADAMTS5 ADGRA2 ADGRL4 AEBP1 ANGPTL2 APBB1 AQP1 ATOH8 BGN BIN1 C1QTNF5 C1R C1S CD248 CD34 CLDN5 CLEC14A CLEC3B CNN1 COL18A1 COL3A1
COL5A3 COL6A2 COPZ2 COX7A1 CRYAB CYB5R3 DAAM2 DCHS1 DCN DES DKK3 DPT ECSCR EFEMP2 EMILIN1 ENG FBLN2 FBLN5 FCGRT FHL1 FMOD FXYD1 GPR17 GRK5 HEG1
HSPB2 HSPB6 HSPB7 HTRA3 IGFBP7 IL34 IRAG1 ISLR LAMA2 LDB2 LIMS2 LMOD1 LRRC32 MEDAG MFAP4 MRGPRF MXRA8 MYL9 MYO7B MYOCD PDGFRB PI16 PINK1 PLAC9 PODN
PTGDS PTH1R RCN3 RHOJ ROBO4 S1PR1 SERPING1 SGCA SGCD SH3RF3 SLC1A7 SOD3 SORBS3 SPARC SSC5D SYNPO TAGLN TAMALIN TEK TIMP2 TMEM204 TNFSF12 TNS1 TNXB TPM2
ZCCHC24
